# regulation of dendritic spine development

Organism: Sus scrofa
Source: Gene Ontology annotations
Aspect: biological process
Evidence codes: IBA biological aspect of ancestor; IEA electronic annotation; ISS sequence or structural similarity

Any process that modulates the rate, frequency, or extent of dendritic spine development, the process whose specific outcome is the progression of the dendritic spine over time, from its formation to the mature structure.

Genes annotated directly (3):
- FMR1 (Fragile X messenger ribonucleoprotein 1): involved in, IEA
- PPFIA2 (PTPRF interacting protein alpha 2): involved in, IEA
- ARF6 (ADP ribosylation factor 6): involved in, ISS; IBA; IEA

Further genes annotated to more specific terms (13):
C21orf91, FOXO6, PAFAH1B1, EFNA1, PSEN1, LLPH, NEURL1, GPRASP3, NLGN1, DLG5, CUX2, CAPRIN1, CAPRIN2

Identifier: GO:0060998
Parent terms: is a regulation of developmental process
Regulates: regulates dendritic spine development
Child terms with annotated genes: positive regulation of dendritic spine development (12); negative regulation of dendritic spine development (2)
